GO term: negative regulation of mitochondrial outer membrane permeabilization involved in apoptotic signaling pathway
Species: Homo sapiens
Database: Gene Ontology annotations
Description: Any process that stops, prevents or reduces the frequency, rate or extent of mitochondrial outer membrane permeabilization involved in apoptotic signaling pathway.
Identifier: GO:1901029
Synonyms: down regulation of mitochondrial outer membrane permeabilization; down regulation of MOMP; down-regulation of mitochondrial outer membrane permeabilization; down-regulation of MOMP; downregulation of mitochondrial outer membrane permeabilization; downregulation of MOMP
Parent terms: is a negative regulation of organelle organization; is a negative regulation of mitochondrial membrane permeability; is a regulation of mitochondrial outer membrane permeabilization involved in apoptotic signaling pathway; is a negative regulation of apoptotic signaling pathway
Regulates: negatively regulates mitochondrial outer membrane permeabilization
Aspect: biological process
Evidence codes: IBA biological aspect of ancestor; IDA direct assay; IEA electronic annotation; IMP mutant phenotype; ISS sequence or structural similarity

Genes annotated directly (10):
- ACAA2 (acetyl-CoA acyltransferase 2): involved in, IDA PMID:18371312
- BAK1 (BCL2 antagonist/killer 1): involved in, IDA PMID:15901672
- BCL2L1 (BCL2 like 1): involved in, IDA PMID:15901672; IDA PMID:9393856
- BOK (BCL2 family apoptosis regulator BOK): involved in, IEA
- FZD9 (frizzled class receptor 9): involved in, ISS
- HSPA1A (heat shock protein family A (Hsp70) member 1A): involved in, IDA PMID:20625543
- MPV17L (MPV17 mitochondrial inner membrane protein like): involved in, IDA PMID:22306510; IBA
- SLC25A5 (solute carrier family 25 member 5): involved in, IMP PMID:19154410
- SLC35F6 (solute carrier family 35 member F6): involved in, IMP PMID:19154410
- TMEM14A (transmembrane protein 14A): involved in, IMP PMID:21723035

Complexes and other annotated entities (2):
- BAK1-Bcl-X complex: involved in, IDA PMID:15901672
- BCL-XL complex: involved in, IDA PMID:9393856
